Organism: Homo sapiens
Source: HumanCyc, ConsensusPathDB

Genes (8):
- ACSS1 (acyl-CoA synthetase short chain family member 1)
- ACSS2 (acyl-CoA synthetase short chain family member 2)
- ACSS3 (acyl-CoA synthetase short chain family member 3)
- ADH1A (alcohol dehydrogenase 1A (class I), alpha polypeptide)
- ADH1B (alcohol dehydrogenase 1B (class I), beta polypeptide)
- ADH1C (alcohol dehydrogenase 1C (class I), gamma polypeptide)
- ALDH2 (aldehyde dehydrogenase 2 family member)
- ALDH3A2 (aldehyde dehydrogenase 3 family member A2)

Pathway: ethanol degradation II
